# immunoprecipitates

Organism: Homo sapiens
Source: Harmonizome dataset Phosphosite Textmining Biological Term Annotations
Set type: biological term
Association: protein-biological term associations by occurrence of biological term in abstracts of publications describing phosphosite on protein
Measurement: association by text-mining

Genes (63):
- PXN (paxillin)
- SRC (SRC proto-oncogene, non-receptor tyrosine kinase)
- LIMK1 (LIM domain kinase 1)
- PTPN1 (protein tyrosine phosphatase non-receptor type 1)
- MRE11 (MRE11 double strand break repair nuclease)
- MAPK14 (mitogen-activated protein kinase 14)
- CSF3R (colony stimulating factor 3 receptor)
- GSK3A (glycogen synthase kinase 3 alpha)
- STAT3 (signal transducer and activator of transcription 3)
- CEBPA (CCAAT enhancer binding protein alpha)
- MAPK1 (mitogen-activated protein kinase 1)
- NTRK1 (neurotrophic receptor tyrosine kinase 1)
- PTPN6 (protein tyrosine phosphatase non-receptor type 6)
- LCK (LCK proto-oncogene, Src family tyrosine kinase)
- STAT1 (signal transducer and activator of transcription 1)
- MAPK3 (mitogen-activated protein kinase 3)
- RPS6KA1 (ribosomal protein S6 kinase A1)
- RASA1 (RAS p21 protein activator 1)
- PTPRA (protein tyrosine phosphatase receptor type A)
- BAD (BCL2 associated agonist of cell death)
- GSK3B (glycogen synthase kinase 3 beta)
- NEK9 (NIMA related kinase 9)
- PDGFRB (platelet derived growth factor receptor beta)
- CBL (Cbl proto-oncogene)
- TP53 (tumor protein p53)
- H3C1 (H3 clustered histone 1)
- AKT1 (AKT serine/threonine kinase 1)
- EGFR (epidermal growth factor receptor)
- KRT8 (keratin 8)
- CAMK2A (calcium/calmodulin dependent protein kinase II alpha)
- NR3C1 (nuclear receptor subfamily 3 group C member 1)
- CAMKK2 (calcium/calmodulin dependent protein kinase kinase 2)
- CDK1 (cyclin dependent kinase 1)
- CLASP2 (cytoplasmic linker associated protein 2)
- ERBB3 (erb-b2 receptor tyrosine kinase 3)
- TH (tyrosine hydroxylase)
- PLD1 (phospholipase D1)
- CALD1 (caldesmon 1)
- SLC23A2 (solute carrier family 23 member 2)
- L1CAM (L1 cell adhesion molecule)
- CANX (calnexin)
- VASP (vasodilator stimulated phosphoprotein)
- PTGIR (prostaglandin I2 receptor)
- FYN (FYN proto-oncogene, Src family tyrosine kinase)
- KRT6C (keratin 6C)
- CAV1 (caveolin 1)
- CDK2 (cyclin dependent kinase 2)
- EPHA8 (EPH receptor A8)
- STAT5A (signal transducer and activator of transcription 5A)
- NOS3 (nitric oxide synthase 3)
- MYOD1 (myogenic differentiation 1)
- PPP1R3A (protein phosphatase 1 regulatory subunit 3A)
- RPS6KB1 (ribosomal protein S6 kinase B1)
- LILRB2 (leukocyte immunoglobulin like receptor B2)
- INSR (insulin receptor)
- ATM (ATM serine/threonine kinase)
- EPOR (erythropoietin receptor)
- FGFR4 (fibroblast growth factor receptor 4)
- GJA1 (gap junction protein alpha 1)
- NBN (nibrin)
- PTK2 (protein tyrosine kinase 2)
- CFL1 (cofilin 1)
- CD74 (CD74 molecule)
